metanephric podocyte development
Rattus norvegicus, Gene Ontology annotations

The process whose specific outcome is the progression of a metanephric glomerular visceral epithelial cell over time, from its formation to the mature structure. A metanephric glomerular visceral epithelial cell is a specialized epithelial cell that contains 'feet' that interdigitate with the 'feet' of other glomerular epithelial cells in the metanephros.

Identifier: GO:0072249
Synonyms: metanephric glomerular visceral epithelial cell development
Parent terms: is a podocyte development; is a metanephric glomerular epithelial cell development; part of metanephric podocyte differentiation
Aspect: biological process
Evidence codes: IEA electronic annotation; ISO sequence orthology

Genes annotated directly (2):
- Nphs2 (NPHS2 stomatin family member, podocin): involved in, IEA; ISO
- Lamb2 (laminin subunit beta 2): acts upstream of or within, ISO
